Organism: Homo sapiens
Source: Harmonizome dataset Reactome Pathways 2024
Set type: pathway
Association: protein-pathway associations from curated pathways
Measurement: association by literature curation

Genes (37):
MCM7, MCM5, RFC2, ORC3, RPA2, ORC1, MCM10, RFC3, RFC5, MCM8, ORC5, RAD1, ATR, ATRIP, CDK2, RPA1, CDC25C, ORC6, MCM6, ORC2, MCM3, CLSPN, RAD9A, CHEK1, CDC45,
ORC4, CDC7, CDC25A, RPA3, RAD17, DBF4, RFC4, RAD9B, HUS1, MCM4, CDC6, MCM2

Set: Activation of ATR in response to replication stress
Link: https://reactome.org/PathwayBrowser/#/R-HSA-176187
